mmu-miR-6359
Mus musculus, DIANA-TarBase v9

Targets supported by HITS-CLIP (3):
- Tmem248 (transmembrane protein 248)
- Atp5f1a (ATP synthase F1 subunit alpha)
- Acvr1b (activin A receptor, type 1B)
